Gene set: PMC5464844-oncotarget-08-32990-s005.xlsx-sign Trans down-N
Species: Homo sapiens
Database: Enrichr library Rummagene signatures
Study: PMC5464844
Set type: gene sets mined from supplementary tables of open-access papers
Resource: https://rummagene.com/

Labelled down (142):
AR, ATF1, ATF2, ATF3, ATF4, BACH1, BACH2, BPTF, CBFA2T2, CDC5L, CDX2, CEBPA, CEBPB, CEBPD, CRX, CUX1, DBP, DDIT3, EBF2, ELF2, EN1, ESR1, ESRRA, ETS2, FOXA1,
FOXA2, FOXC1, FOXD1, FOXD3, FOXF2, FOXI1, FOXJ1, FOXJ2, FOXL1, FOXM1, FOXO1, FOXO3, FOXO4, FOXQ1, GATA1, GATA2, GATA3, GATA4, GATA6, GCM1, GFI1, GTF2A1, HAND1, HLF, HMGA1,
HNF1A, HNF4A, HOXA4, HOXA5, HSF1, HSF2, IRF1, IRF7, ITGAL, KLF12, LEF1, LHX3, LMO2, MAZ, MECOM, MEF2A, MEIS1, MSX1, MYB, MYOD1, MYOG, NF1, NFE2, NFE2L1, NFIL3,
NHLH1, NKX2-1, NKX2-2, NKX2-5, NKX3-1, NKX6-1, NKX6-2, NR1H4, NR2F2, NR3C1, NR6A1, ONECUT1, PAX2, PAX4, PAX6, PBX1, PDX1, PITX2, POU1F1, POU2F1, POU3F1, POU3F2, POU6F1, PRRX2, PTF1A,
REL, RELA, REPIN1, RORA, RREB1, RUNX1, SMAD1, SMAD3, SMAD4, SOX5, SOX9, SPI1, SREBF1, SRF, SRY, STAT1, STAT3, STAT4, STAT5A, STAT5B, STAT6, TAL1, TBP, TCF12, TCF3,
TCF4, TEAD1, TEF, TFAP4, TFCP2, TP53, UBP1, VDR, VSX1, YY1, ZBTB18, ZEB1, ZHX2, ZIC1, ZIC2, ZIC3, ZNF384
